Organism: Homo sapiens
Source: Enrichr library Achilles fitness
Set type: genes whose shRNA knockdown changes the fitness of a cancer cell line more than in other lines
Resource: http://www.broadinstitute.org/achilles

Fitness increased (120):
SARDH, PITPNM1, SHLD2P3, PIN1, FDX1, ZNF860, NSMCE1, SLC71A2, RGS4, GPR143, DHX30, NFATC3, MYBBP1A, MAPKBP1, KRT1, HK3, MYNN, RBM17, GTF2I, EIF3F, SMC2, PTGR2, RFC4, KCNJ2, NUP214,
CAPZB, ISCU, ZMYM1, TRIM23, PNP, RBM25, MUC7, UBE2J1, ACBD3, ALDH1B1, MAPK9, IKZF2, ZFR, CSF1, NES, MICA, STAT6, GADD45G, PPP2R3A, NRF1, ODC1, PSME1, BPY2C, SYT10, AXL,
SOD1, ZNF124, WBP11, TPM2, EIF2S2, PRDM10, TCEA3, SRSF1, SEC13, SLC2A5, RPA3, ADCYAP1R1, OIP5, ZNF497, EFNA2, MED1, SHLD2P1, LEO1, ZNF658, CD1C, PQBP1, ST7, CXCL1, ABCC3, THRA,
HNF4G, HRAS, PRKY, AURKB, AANAT, CSE1L, MYH7, SHLD2, AASDHPPT, ANKRD17, ZNF658B, ATP6V1E2, POLA1, DHX16, MATR3, KRT17, DLG2, NIT1, TPST2, TUBB, LPAR4, MYL12A, CPSF3, HLA-DRB1, TXNRD1,
CHAF1A, POP7, VCP, RARS1, ZNF423, ARCN1, BARHL1, RPS3, TRIM60, BPY2, BPY2B, SRRM1, RAD17, HUWE1, MYL12B, STRN4, AHCY, COPZ1, GMPR, CRADD

Fitness decreased (75):
- IL1RAP (interleukin 1 receptor accessory protein)
- IGF2BP1 (insulin like growth factor 2 mRNA binding protein 1)
- MBD6 (methyl-CpG binding domain protein 6)
- ZNF585A (zinc finger protein 585A)
- CLDN14 (claudin 14)
- RABEP1 (rabaptin, RAB GTPase binding effector protein 1)
- SLC6A9 (solute carrier family 6 member 9)
- COG2 (component of oligomeric golgi complex 2)
- IL26 (interleukin 26)
- ZNF100 (zinc finger protein 100)
- ETNK1 (ethanolamine kinase 1)
- ATP6V1B1 (ATPase H+ transporting V1 subunit B1)
- UBE2D2 (ubiquitin conjugating enzyme E2 D2)
- LPP (LIM domain containing preferred translocation partner in lipoma)
- IFI16 (interferon gamma inducible protein 16)
- PIN1P1 (peptidylprolyl cis/trans isomerase, NIMA-interacting 1 pseudogene 1)
- RNASE4 (ribonuclease A family member 4)
- SERPINA4 (serpin family A member 4)
- RARS2 (arginyl-tRNA synthetase 2, mitochondrial)
- ACO2 (aconitase 2)
- HNMT (histamine N-methyltransferase)
- ZNF79 (zinc finger protein 79)
- AKNA (AT-hook transcription factor)
- SLC16A12 (solute carrier family 16 member 12)
- PLXNA4 (plexin A4)
- RAB22A (RAB22A, member RAS oncogene family)
- COX8A (cytochrome c oxidase subunit 8A)
- POLR3G (RNA polymerase III subunit G)
- PDE1A (phosphodiesterase 1A)
- CELF2 (CUGBP Elav-like family member 2)
- ELL (elongation factor for RNA polymerase II)
- ANKEF1 (ankyrin repeat and EF-hand domain containing 1)
- IL12A (interleukin 12A)
- MATN3 (matrilin 3)
- PPT1 (palmitoyl-protein thioesterase 1)
- PON2 (paraoxonase 2)
- RAB35 (RAB35, member RAS oncogene family)
- TEX30 (testis expressed 30)
- NPTN (neuroplastin)
- TMX3 (thioredoxin related transmembrane protein 3)
- ADGRE3 (adhesion G protein-coupled receptor E3)
- HRK (harakiri, BCL2 interacting protein)
- L3MBTL4 (L3MBTL histone methyl-lysine binding protein 4)
- NKX2-5 (NK2 homeobox 5)
- CHRNB2 (cholinergic receptor nicotinic beta 2 subunit)
- GPX3 (glutathione peroxidase 3)
- CYC1 (cytochrome c1)
- OGG1 (8-oxoguanine DNA glycosylase)
- HOXA9 (homeobox A9)
- RAB11A (RAB11A, member RAS oncogene family)
- SLC25A12 (solute carrier family 25 member 12)
- CYB561 (cytochrome b561)
- GTPBP3 (GTP binding protein 3, mitochondrial)
- FZD3 (frizzled class receptor 3)
- ADH1B (alcohol dehydrogenase 1B (class I), beta polypeptide)
- P2RY8 (P2Y receptor family member 8)
- RNF20 (ring finger protein 20)
- COX4I1 (cytochrome c oxidase subunit 4I1)
- RAB31 (RAB31, member RAS oncogene family)
- SLC45A2 (solute carrier family 45 member 2)
- TMED6 (transmembrane p24 trafficking protein 6)
- CYP17A1 (cytochrome P450 family 17 subfamily A member 1)
- PTBP3 (polypyrimidine tract binding protein 3)
- GJA4 (gap junction protein alpha 4)
- POLL (DNA polymerase lambda)
- CASP8AP2 (caspase 8 associated protein 2)
- ADORA1 (adenosine A1 receptor)
- R3HDM2 (R3H domain containing 2)
- RGS9 (regulator of G protein signaling 9)
- MED30 (mediator complex subunit 30)
- CYP11A1 (cytochrome P450 family 11 subfamily A member 1)
- PTP4A2 (protein tyrosine phosphatase 4A2)
- DELEC1 (deleted in esophageal cancer 1)
- SLC12A5 (solute carrier family 12 member 5)
- SPOCK3 (SPARC (osteonectin), cwcv and kazal like domains proteoglycan 3)

Gene set: SW480-large intestine
